Compound: NELFINAVIR
Species: Homo sapiens
Database: Probes & Drugs

Targets (39):
- ABCB1 (ATP binding cassette subfamily B member 1): biochemical pActivity 6.46; cellular pActivity 5.47
- ABCB11 (ATP binding cassette subfamily B member 11): biochemical pActivity 4.93; cellular pActivity 4.93
- ABCB1A: cellular pActivity 5.64
- ABCC4 (ATP binding cassette subfamily C member 4 (PEL blood group)): cellular pActivity 4.01
- ABCG2 (ATP binding cassette subfamily G member 2 (JR blood group)): cellular pActivity 4.9
- ADORA3 (adenosine A3 receptor): biochemical pActivity 5.55; cellular pActivity 4.96
- ADRB3 (adrenoceptor beta 3): cellular pActivity 4.53
- ALDH1A1 (aldehyde dehydrogenase 1 family member A1): biochemical pActivity 4.6
- ALOX15 (arachidonate 15-lipoxygenase): biochemical pActivity 4.4
- AR (androgen receptor): biochemical pActivity 4.53
- CHRM1 (cholinergic receptor muscarinic 1): cellular pActivity 4.85
- CHRM5 (cholinergic receptor muscarinic 5): cellular pActivity 4.14
- CYP3A4 (cytochrome P450 family 3 subfamily A member 4): biochemical pActivity 6.13; cellular pActivity 5.7
- CYP3A5 (cytochrome P450 family 3 subfamily A member 5): biochemical pActivity 6.24
- DRD1 (dopamine receptor D1): cellular pActivity 5.04
- EGFR (epidermal growth factor receptor): cellular pActivity 4.25
- ERVW-4 (endogenous retrovirus group W member 4): inhibitor; biochemical pActivity 8.7; drug target
- FYN (FYN proto-oncogene, Src family tyrosine kinase): cellular pActivity 5.1
- GAG-POL: inhibitor
- HIF1A (hypoxia inducible factor 1 subunit alpha): biochemical pActivity 4.4
- KCNE1 (potassium voltage-gated channel subfamily E regulatory subunit 1): cellular pActivity 4.1
- KCNH2 (potassium voltage-gated channel subfamily H member 2): biochemical pActivity 4.9
- KCNQ1 (potassium voltage-gated channel subfamily Q member 1): cellular pActivity 4.1
- LCK (LCK proto-oncogene, Src family tyrosine kinase): cellular pActivity 4.1
- LEF: biochemical pActivity 4.6
- MAPK14 (mitogen-activated protein kinase 14): biochemical pActivity 4.74
- MAPK3 (mitogen-activated protein kinase 3): biochemical pActivity 4.65
- OPRD1 (opioid receptor delta 1): cellular pActivity 4.4
- OPRK1 (opioid receptor kappa 1): cellular pActivity 4.64
- OPRM1 (opioid receptor mu 1): biochemical pActivity 4.81; cellular pActivity 5.04
- PGR (progesterone receptor): biochemical pActivity 4.8
- RORC (RAR related orphan receptor C): biochemical pActivity 5.15
- SCN5A (sodium voltage-gated channel alpha subunit 5): biochemical pActivity 4.1; cellular pActivity 4.1
- SLC22A1 (solute carrier family 22 member 1): cellular pActivity 4.66
- SLC6A2 (solute carrier family 6 member 2): biochemical pActivity 4.74; cellular pActivity 5.06
- SLC6A3 (solute carrier family 6 member 3): biochemical pActivity 4.64; cellular pActivity 4.86
- TACR2 (tachykinin receptor 2): cellular pActivity 4.77
- TBXA2R (thromboxane A2 receptor): cellular pActivity 4.88
- TBXAS1 (thromboxane A synthase 1): cellular pActivity 4.68
